autosomal recessive intellectual developmental disorder 2
Caenorhabditis elegans, Alliance of Genome Resources disease annotations

An autosomal recessive intellectual developmental disorder that has material basis in homozygous mutation in the gene encoding cereblon (CRBN) on chromosome 3p26.

Identifier: DOID:0081178
Synonyms: CRBN-related condition; INTELLECTUAL DISABILITY, AUTOSOMAL RECESSIVE 2; Mental Retardation, Autosomal Recessive 2; mental retardation, autosomal recessive 2A; MRT2; MRT2A
Parent terms: is a autosomal recessive intellectual developmental disorder
Evidence codes: IEA electronic annotation

Associated genes (1):
- M18.6 (CULT domain-containing protein): implicated via orthology, IEA based on CRBN (Hsa)
